Organism: Homo sapiens
Source: Harmonizome dataset Kinase Library Tyrosine Kinome Atlas
Set type: kinase
Association: substrate-kinase associations from high-thorughput and low-thoroughput phosphoproteomics data
Measurement: protein expression by mass spectrometry

Genes (100):
- LSM14B (LSM family member 14B)
- ZCCHC3 (zinc finger CCHC-type containing 3)
- PADI2 (peptidyl arginine deiminase 2)
- RABGAP1L (RAB GTPase activating protein 1 like)
- SYNCRIP (synaptotagmin binding cytoplasmic RNA interacting protein)
- EIF1B (eukaryotic translation initiation factor 1B)
- EIF1 (eukaryotic translation initiation factor 1)
- CYP19A1 (cytochrome P450 family 19 subfamily A member 1)
- KCNN1 (potassium calcium-activated channel subfamily N member 1)
- FBXO9 (F-box protein 9)
- CNOT9 (CCR4-NOT transcription complex subunit 9)
- CPLANE1 (ciliogenesis and planar polarity effector complex subunit 1)
- EIF3I (eukaryotic translation initiation factor 3 subunit I)
- PTPRB (protein tyrosine phosphatase receptor type B)
- LY6G6F (lymphocyte antigen 6 family member G6F)
- NDUFS6 (NADH:ubiquinone oxidoreductase subunit S6)
- DCTN4 (dynactin subunit 4)
- ESYT2 (extended synaptotagmin 2)
- WWP2 (WW domain containing E3 ubiquitin protein ligase 2)
- JAML (junction adhesion molecule like)
- DAPP1 (dual adaptor of phosphotyrosine and 3-phosphoinositides 1)
- RIC1 (RIC1 partner of RAB6A GEF complex)
- FDFT1 (farnesyl-diphosphate farnesyltransferase 1)
- EML4 (EMAP like 4)
- LANCL1 (LanC like glutathione S-transferase 1)
- PLCL2 (phospholipase C like 2)
- INPP4B (inositol polyphosphate-4-phosphatase type II B)
- TRPV2 (transient receptor potential cation channel subfamily V member 2)
- TEX2 (testis expressed 2)
- IKZF3 (IKAROS family zinc finger 3)
- N4BP3 (NEDD4 binding protein 3)
- MCEMP1 (mast cell expressed membrane protein 1)
- KMT5A (lysine methyltransferase 5A)
- TERB1 (telomere repeat binding bouquet formation protein 1)
- CHD2 (chromodomain helicase DNA binding protein 2)
- FCHO1 (FCH and mu domain containing endocytic adaptor 1)
- ELP3 (elongator acetyltransferase complex subunit 3)
- NUDT5 (nudix hydrolase 5)
- PDCD4 (programmed cell death 4)
- VPS28 (VPS28 subunit of ESCRT-I)
- MTO1 (mitochondrial tRNA translation optimization 1)
- PLPPR4 (phospholipid phosphatase related 4)
- FAM168A (family with sequence similarity 168 member A)
- PM20D2 (peptidase M20 domain containing 2)
- UBE2E2 (ubiquitin conjugating enzyme E2 E2)
- UBE2E3 (ubiquitin conjugating enzyme E2 E3)
- UBE2E1 (ubiquitin conjugating enzyme E2 E1)
- CNBD2 (cyclic nucleotide binding domain containing 2)
- SHROOM1 (shroom family member 1)
- PSMD2 (proteasome 26S subunit ubiquitin receptor, non-ATPase 2)
- ARHGAP30 (Rho GTPase activating protein 30)
- GCSAML (germinal center associated signaling and motility like)
- GTF2F2 (general transcription factor IIF subunit 2)
- DPH6 (diphthamine biosynthesis 6)
- NDUFB5 (NADH:ubiquinone oxidoreductase subunit B5)
- ARRDC3 (arrestin domain containing 3)
- ASPM (assembly factor for spindle microtubules)
- NAV1 (neuron navigator 1)
- PHLDB3 (pleckstrin homology like domain family B member 3)
- ACE2 (angiotensin converting enzyme 2)
- RPS10 (ribosomal protein S10)
- RPS10-NUDT3 (RPS10-NUDT3 readthrough)
- PJA2 (praja ring finger ubiquitin ligase 2)
- LILRB1 (leukocyte immunoglobulin like receptor B1)
- TWF1 (twinfilin actin binding protein 1)
- NOX5 (NADPH oxidase 5)
- RERE (arginine-glutamic acid dipeptide repeats)
- UNG (uracil DNA glycosylase)
- MKNK1 (MAPK interacting serine/threonine kinase 1)
- SLC4A8 (solute carrier family 4 member 8)
- PRUNE2 (prune homolog 2 with BCH domain)
- FAF2 (Fas associated factor family member 2)
- NYAP2 (neuronal tyrosine-phosphorylated phosphoinositide-3-kinase adaptor 2)
- MRPS27 (mitochondrial ribosomal protein S27)
- GREB1 (growth regulating estrogen receptor binding 1)
- RGS10 (regulator of G protein signaling 10)
- EEIG1 (estrogen-induced osteoclastogenesis regulator 1)
- CLMP (CXADR like cell adhesion molecule)
- SIPA1L1 (signal induced proliferation associated 1 like 1)
- ZC3HAV1L (ZC3HAV1 like)
- IRS4 (insulin receptor substrate 4)
- TASOR2 (transcription activation suppressor family member 2)
- UBASH3A (ubiquitin associated and SH3 domain containing A)
- EEIG2 (EEIG family member 2)
- MS4A2 (membrane spanning 4-domains A2)
- NIT2 (nitrilase family member 2)
- SEC14L2 (SEC14 like lipid binding 2)
- SEC14L3 (SEC14 like lipid binding 3)
- MND1 (meiotic nuclear divisions 1)
- CYB5R1 (cytochrome b5 reductase 1)
- FCRL6 (Fc receptor like 6)
- NAALADL2 (N-acetylated alpha-linked acidic dipeptidase like 2)
- GRAMD4 (GRAM domain containing 4)
- SPECC1 (sperm antigen with calponin homology and coiled-coil domains 1)
- SYNPO2 (synaptopodin 2)
- KIF20A (kinesin family member 20A)
- RALY (RALY heterogeneous nuclear ribonucleoprotein)
- PPP1R18 (protein phosphatase 1 regulatory subunit 18)
- ITPR1 (inositol 1,4,5-trisphosphate receptor type 1)
- TNN (tenascin N)

Set: ALK
anaplastic lymphoma receptor tyrosine kinase. This gene encodes a receptor tyrosine kinase, which belongs to the insulin receptor superfamily. This protein comprises an extracellular domain, an hydrophobic stretch corresponding to a single pass transmembrane region, and an intracellular kinase domain. It plays an important role in the development of the brain and exerts its effects on specific neurons in the nervous system. This gene has been found to be rearranged, mutated, or amplified in a series of tumours including anaplastic large cell lymphomas, neuroblastoma, and non-small cell lung cancer. The chromosomal rearrangements are the most common genetic alterations in this gene, which result in creation of multiple fusion genes in tumourigenesis, including ALK (chromosome 2)/EML4 (chromosome 2), ALK/RANBP2 (chromosome 2), ALK/ATIC (chromosome 2), ALK/TFG (chromosome 3), ALK/NPM1 (chromosome 5), ALK/SQSTM1 (chromosome 5), ALK/KIF5B (chromosome 10), ALK/CLTC (chromosome 17), ALK/TPM4 (chromosome 19), and ALK/MSN (chromosome X).[provided by RefSeq, Jan 2011] (NCBI Entrez Gene Database, 238)
